Organism: Homo sapiens
Source: ENCODE eCLIP, as collected in the RBP Gene Set Collection v1.0
Content: genes whose RNA carries reproducible eCLIP peaks of the protein in the named cell line

Bound RNAs (23):
ARHGEF10, CEP295, ERCC1, FAM178B, GPI, KBTBD11-OT1, KIF5C-AS1, KPNA4, LINC00533, MIR17HG, NEAT1, OAZ1, PIAS4, PNN, RNU6-9, RPS12, SCARNA7, SCARNA9, SNHG1, SNORD101, SNORD28, SRRM2, TNKS

RNA-binding protein and cell line: AARS K562
